# oxidoreductase activity, acting on paired donors, with incorporation or reduction of molecular oxygen, reduced flavin or flavoprotein as one donor, and incorporation of one atom of oxygen

Organism: Rattus norvegicus
Source: Gene Ontology annotations
Aspect: molecular function
Evidence codes: EXP inferred from experiment; IBA biological aspect of ancestor; IDA direct assay; IEA electronic annotation; ISO sequence orthology; ISS sequence or structural similarity

Catalysis of an oxidation-reduction (redox) reaction in which hydrogen or electrons are transferred from reduced flavin or flavoprotein and one other donor, and one atom of oxygen is incorporated into one donor.

Genes annotated directly (15):
- Cyp19a1 (cytochrome P450, family 19, subfamily a, polypeptide 1): enables, IDA PMID:11850226; IEA; ISO
- Cyp1a1 (cytochrome P450, family 1, subfamily a, polypeptide 1): enables, IEA; ISS; IBA; ISO
- Cyp1a2 (cytochrome P450, family 1, subfamily a, polypeptide 2): enables, IDA PMID:1441600; IEA; ISS; IBA; 1 more
- Cyp1b1 (cytochrome P450, family 1, subfamily b, polypeptide 1): enables, EXP PMID:23821647; IEA; IBA; ISO
- Cyp2c11 (cytochrome P450, subfamily 2, polypeptide 11): enables, EXP PMID:10491410; EXP PMID:2434473; IEA; IBA; 1 more
- Cyp2c23 (cytochrome P450, family 2, subfamily c, polypeptide 23): enables, IBA
- Cyp2e1 (cytochrome P450, family 2, subfamily e, polypeptide 1): enables, IEA; ISS; IBA; ISO
- Cyp2f4 (cytochrome P450, family 2, subfamily f, polypeptide 4): enables, IBA; ISO
- Cyp2j4 (cytochrome P450, family 2, subfamily j, polypeptide 4): enables, EXP PMID:9143331; IEA; IBA
- Cyp2u1 (cytochrome P450, family 2, subfamily u, polypeptide 1): enables, IBA
- Cyp2w1 (cytochrome P450, family 2, subfamily w, polypeptide 1): enables, IBA
- Cyp4a8 (cytochrome P450, family 4, subfamily a, polypeptide 8): enables, EXP PMID:10620324; EXP PMID:10869363; EXP PMID:15618658; IEA
- Cyp4f1 (cytochrome P450, family 4, subfamily f, polypeptide 1): enables, ISO
- Cyp4f18 (cytochrome P450, family 4, subfamily f, polypeptide 18): enables, ISO
- Cyp4f40 (cytochrome P450, family 4, subfamily f, polypeptide 40): enables, ISO

Genes annotated directly: enables, IEA; IBA (28):
Cyp2c13 Cyp2t1 Cyp2ab1 Cyp2ac1 Cyp2b2 Cyp2b12 Cyp2j3 Cyp2b14 Cyp2b15 Cyp2c7l1 Cyp2b21 LOC120098584 LOC103691092 Cyp2b3 Cyp2d2 Cyp2j16 Cyp2c12 Cyp2d3 Cyp2d5 Cyp2g1 Cyp2a1 Cyp2s1 Cyp2d4 Cyp2b1 Cyp2a2
Cyp2c7 Cyp2a3 Cyp2c22

Genes annotated directly: enables, IEA (16):
Cyp3a18, Cyp17a1, Cyp26b1, LOC100911718, LOC134484015, Cyp3a23-3a1, AABR07004560.1, Coq6, Cyp4f5, Cyp3a73, LOC134483996, Cyp2j10, Cyp4b1, Cyp2c66, LOC100912642, Cyp3a62

Genes annotated directly: enables, IEA; IBA; ISO (5):
Cyp2c24, Cyp2d1, Cyp2c6, Cyp2c6v1l1, LOC134485234

Genes annotated directly: enables, IEA; ISO (4):
Cyp3a2, Cyp4f6, Cyp3a9, Cyp2c55

Further genes annotated to more specific terms (18):
Ahr, Cyp21a1, Cyp27a1, Cyp39a1, Cyp46a1, Cyp4a1, Cyp4a2, Cyp4a2l1, Cyp4a3, Cyp4f4, Cyp4v3, Cyp51, Cyp7a1, Cyp7b1, Cyp8b1, Hmox1, Hmox2, Sqle

Identifier: GO:0016712
Parent terms: is a monooxygenase activity; is a oxidoreductase activity, acting on paired donors, with incorporation or reduction of molecular oxygen
Child terms with annotated genes: heme oxygenase (decyclizing) activity (2); squalene monooxygenase activity (1); steroid 17-alpha-monooxygenase activity (1); steroid 21-monooxygenase activity (2); cholesterol 7-alpha-monooxygenase activity (2); testosterone 16-alpha-hydroxylase activity (3); sterol 12-alpha-hydroxylase activity (1); sterol 14-demethylase activity (1); flavonoid 3'-monooxygenase activity (1); (S)-limonene 6-monooxygenase activity (3); (S)-limonene 7-monooxygenase activity (3); cholesterol 24-hydroxylase activity (1); 24S-hydroxycholesterol 7-alpha-hydroxylase activity (3); 25-hydroxycholesterol 7-alpha-hydroxylase activity (1); leukotriene-B4 20-monooxygenase activity (4); quinine 3-monooxygenase activity (1); (R)-limonene 6-monooxygenase activity (3); arachidonate omega-hydroxylase activity (9); aromatase activity (2); estrogen 16-alpha-hydroxylase activity (5); estrogen 2-hydroxylase activity (7); 1,8-cineole 2-exo-monooxygenase activity (1); fatty acid omega-hydroxylase activity (11); fatty acid omega-1 hydroxylase activity (14)
